Organism: Caenorhabditis elegans
Source: WormEnrichr library Coexpression Predicted GO Molecular Function 2018
Set type: genes predicted for the term from their co-expression with genes already linked to it

Genes (200):
abts-1, abts-3, acc-4, acr-12, acr-14, acr-2, acr-9, aex-3, amt-2, amt-3, aptf-1, avr-14, cal-4, capa-1, cat-1, ccb-1, cdkl-1, ceh-31, cest-19, cha-1, che-3, che-7, cho-1, cka-2, ckk-1,
ckr-2, clip-1, cmk-1, cpna-4, cpna-5, cup-4, daf-37, daf-7, deg-3, dgk-1, dhhc-11, dop-1, dop-2, dop-3, dop-5, dop-6, eat-4, egl-2, egl-21, egl-47, exp-2, F10E7.9, F21D12.3, F26E4.3, F43C9.2,
fax-1, flp-1, flp-9, gar-1, gar-2, gbb-1, gbb-2, glc-3, glc-4, glr-1, glr-3, glr-4, glr-5, glr-8, gpa-14, gpa-3, gpa-7, H10E21.5, ida-1, irk-1, jnk-1, kcnl-1, kcnl-3, kcnl-4, kin-29,
klp-13, kvs-1, kvs-2, kvs-3, lev-1, lgc-20, lgc-24, lgc-25, lgc-26, lgc-28, lgc-30, lgc-36, lgc-37, lgc-38, lgc-39, lgc-4, lgc-41, lgc-46, lgc-56, lgc-57, lgc-58, lim-4, mapk-15, marc-5, mec-1,
mec-10, mec-17, mec-2, mec-3, mec-4, mec-7, mgl-3, mod-1, mps-1, ncx-4, ncx-5, nhr-258, nmr-1, npr-1, npr-16, npr-18, npr-26, npr-27, npr-28, npr-3, npr-9, ocr-2, osm-5, pag-3, pde-1,
pde-4, pdfr-1, pitp-1, plc-1, ptl-1, ptp-3, rab-3, rab-37, ric-19, sad-1, sbt-1, scd-2, seb-3, ser-2, ser-7, shk-1, shl-1, shw-1, slo-1, slo-2, snt-1, snt-3, snt-4, snt-7, sra-12,
sra-7, srbc-66, sta-1, str-135, sulp-1, syd-1, T08G11.3, tag-180, tba-5, tbc-16, tbc-18, tbc-8, tig-2, tmc-1, trk-1, trp-1, twk-17, twk-29, twk-3, twk-43, twk-44, twk-47, tyra-2, tyra-3, ubc-17,
ubc-21, ugt-56, unc-10, unc-103, unc-104, unc-13, unc-14, unc-18, unc-2, unc-25, unc-3, unc-30, unc-31, unc-36, unc-38, unc-47, unc-58, unc-7, unc-73, unc-77, unc-8, unc-80, unc-86, unc-9, Y57G11C.22

Gene list: intracellular cAMP activated cation channel activity (GO:0005222)
